ERBB4 (erb-b2 receptor tyrosine kinase 4)
Homo sapiens, KEA3, STRING.bind library

Content: physical partners from STRING

Interacting proteins (129):
ALK, ANKRD27, AP2M1, APBB1IP, BLK, BTC, CADM1, CBFA2T3, CBL, CBLB, CBLC, CDC42, CHL1, CNTN1, CNTN2, CNTN3, CNTN4, CNTN5, CNTN6, DCN, DISC1, DLG3, DLG4, EGF, EGFR,
EPS15, EPS15L1, ERBB2, ERBB3, ERBIN, EREG, ESR1, FGF2, FGFR1, FGFR2, FGFR3, FGFR4, FLT1, FLT4, FRK, FYN, GAPVD1, GRAP, GRAP2, GRAPL, GRB14, GRB2, HACE1, HBEGF, HGS,
HSP90AA1, HSP90AB1, HSPA12B, IGF1R, INSR, INSRR, JAK1, JAK2, JAK3, KDR, L1CAM, LNX1, LRRC1, LRRC7, LRRK1, LRRK2, NCOR1, NDRG1, NEDD4, NEDD4L, NFASC, NOTCH3, NRCAM, NRG1, NRG2,
NRG3, NRG4, NTRK2, NUCLEOLIN, PDGFB, PIDD1, PIK3C2A, PIK3C2B, PLCG1, PLCG2, PRL, PRLR, PSEN1, PTEN, PTPN1, PTPN11, PTPN2, PTPN21, PTPRQ, PTPRZ1, RABGEF1, RAPH1, RET, RHOA, RHOB,
RHOC, RIPK4, RNASEL, ROS1, RPS27A, SCRIB, SHC1, SHC2, SHC3, SHC4, SOS1, SOS2, SPRY1, SPRY2, SPRY3, SPRY4, SRC, STAT5A, STAT5B, TAB2, TEAD1, TRAP1, TYK2, USH2A, VLDLR,
WWOX, YAP1, YES1, ZFAND4
